# volunteers

Organism: Homo sapiens
Source: Harmonizome dataset GeneRIF Biological Term Annotations
Set type: biological term
Association: gene-biological term associations from literature-supported statements describing functions of genes
Measurement: association by literature curation

Genes (131):
- ABCB1 (ATP binding cassette subfamily B member 1)
- ABCG2 (ATP binding cassette subfamily G member 2 (JR blood group))
- ADIPOQ (adiponectin, C1Q and collagen domain containing)
- ADRA2A (adrenoceptor alpha 2A)
- ADRB1 (adrenoceptor beta 1)
- AMH (anti-Mullerian hormone)
- APLN (apelin)
- BCO1 (beta-carotene oxygenase 1)
- BDNF (brain derived neurotrophic factor)
- CACNA2D3 (calcium voltage-gated channel auxiliary subunit alpha2delta 3)
- CASP1 (caspase 1)
- CCL11 (C-C motif chemokine ligand 11)
- CCL24 (C-C motif chemokine ligand 24)
- CD247 (CD247 molecule)
- CD40LG (CD40 ligand)
- CD63 (CD63 molecule)
- CDH13 (cadherin 13)
- CDKN1B (cyclin dependent kinase inhibitor 1B)
- CHIT1 (chitinase 1)
- CHRNA4 (cholinergic receptor nicotinic alpha 4 subunit)
- COMT (catechol-O-methyltransferase)
- CP (ceruloplasmin)
- CXCL11 (C-X-C motif chemokine ligand 11)
- CXCL8 (C-X-C motif chemokine ligand 8)
- CYBA (cytochrome b-245 alpha chain)
- CYP1A1 (cytochrome P450 family 1 subfamily A member 1)
- CYP2C19 (cytochrome P450 family 2 subfamily C member 19)
- CYP2C8 (cytochrome P450 family 2 subfamily C member 8)
- CYP2C9 (cytochrome P450 family 2 subfamily C member 9)
- CYP2D6 (cytochrome P450 family 2 subfamily D member 6 (gene/pseudogene))
- CYP3A4 (cytochrome P450 family 3 subfamily A member 4)
- CYP3A5 (cytochrome P450 family 3 subfamily A member 5)
- DBH (dopamine beta-hydroxylase)
- DEFB1 (defensin beta 1)
- DEFB4A (defensin beta 4A)
- DISC1 (DISC1 scaffold protein)
- DPP4 (dipeptidyl peptidase 4)
- DRD2 (dopamine receptor D2)
- DUSP2 (dual specificity phosphatase 2)
- EPO (erythropoietin)
- F5 (coagulation factor V)
- FASLG (Fas ligand)
- FGF23 (fibroblast growth factor 23)
- FOXP3 (forkhead box P3)
- GH1 (growth hormone 1)
- GHRL (ghrelin and obestatin prepropeptide)
- GJB2 (gap junction protein beta 2)
- GLO1 (glyoxalase I)
- HLA-DPB1 (major histocompatibility complex, class II, DP beta 1)
- HLA-DQB1 (major histocompatibility complex, class II, DQ beta 1)
- HLA-DRB1 (major histocompatibility complex, class II, DR beta 1)
- HRH1 (histamine receptor H1)
- HTR1B (5-hydroxytryptamine receptor 1B)
- HTR2A (5-hydroxytryptamine receptor 2A)
- IDO1 (indoleamine 2,3-dioxygenase 1)
- IFNG (interferon gamma)
- IGF1 (insulin like growth factor 1)
- IL17A (interleukin 17A)
- IL19 (interleukin 19)
- IL1B (interleukin 1 beta)
- IL2 (interleukin 2)
- IL23A (interleukin 23 subunit alpha)
- IL4R (interleukin 4 receptor)
- IL5 (interleukin 5)
- IL6 (interleukin 6)
- IMPDH1 (inosine monophosphate dehydrogenase 1)
- IMPDH2 (inosine monophosphate dehydrogenase 2)
- IRS2 (insulin receptor substrate 2)
- KDR (kinase insert domain receptor)
- KL (klotho)
- KRT16 (keratin 16)
- LCT (lactase)
- LEP (leptin)
- LEPR (leptin receptor)
- MAOB (monoamine oxidase B)
- MAP4K3 (mitogen-activated protein kinase kinase kinase kinase 3)
- MERTK (MER proto-oncogene, tyrosine kinase)
- MIR17 (microRNA 17)
- MIR192 (microRNA 192)
- MIR21 (microRNA 21)
- MIR484 (microRNA 484)
- MKI67 (marker of proliferation Ki-67)
- MMP2 (matrix metallopeptidase 2)
- MMP7 (matrix metallopeptidase 7)
- MMP9 (matrix metallopeptidase 9)
- MTHFR (methylenetetrahydrofolate reductase)
- MYBL2 (MYB proto-oncogene like 2)
- NR3C1 (nuclear receptor subfamily 3 group C member 1)
- OPRM1 (opioid receptor mu 1)
- P2RY1 (purinergic receptor P2Y1)
- PDYN (prodynorphin)
- PEPD (peptidase D)
- PON1 (paraoxonase 1)
- PON2 (paraoxonase 2)
- PON3 (paraoxonase 3)
- POR (cytochrome p450 oxidoreductase)
- PPARA (peroxisome proliferator activated receptor alpha)
- PROC (protein C, inactivator of coagulation factors Va and VIIIa)
- PROCR (protein C receptor)
- PTGFR (prostaglandin F receptor)
- PTGS2 (prostaglandin-endoperoxide synthase 2)
- PTPN22 (protein tyrosine phosphatase non-receptor type 22)
- PUF60 (poly(U) binding splicing factor 60)
- RETN (resistin)
- RNASE3 (ribonuclease A family member 3)
- RNF128 (ring finger protein 128)
- RORC (RAR related orphan receptor C)
- SELP (selectin P)
- SELPLG (selectin P ligand)
- SKP2 (S-phase kinase associated protein 2)
- SLC18A2 (solute carrier family 18 member A2)
- SLC22A2 (solute carrier family 22 member 2)
- SLC2A1 (solute carrier family 2 member 1)
- SLC6A4 (solute carrier family 6 member 4)
- SMPD1 (sphingomyelin phosphodiesterase 1)
- SOCS3 (suppressor of cytokine signaling 3)
- STAT3 (signal transducer and activator of transcription 3)
- STAT4 (signal transducer and activator of transcription 4)
- STC1 (stanniocalcin 1)
- TFPI (tissue factor pathway inhibitor)
- TIMP1 (TIMP metallopeptidase inhibitor 1)
- TIMP2 (TIMP metallopeptidase inhibitor 2)
- TMEFF2 (transmembrane protein with EGF like and two follistatin like domains 2)
- TNF (tumor necrosis factor)
- TNFRSF1A (TNF receptor superfamily member 1A)
- TNFRSF25 (TNF receptor superfamily member 25)
- TP53 (tumor protein p53)
- TPH2 (tryptophan hydroxylase 2)
- TPMT (thiopurine S-methyltransferase)
- YWHAB (tyrosine 3-monooxygenase/tryptophan 5-monooxygenase activation protein beta)
- ZNF804A (zinc finger protein 804A)
